GO term: phosphopantothenoylcysteine decarboxylase complex
Species: Drosophila melanogaster
Database: Gene Ontology annotations
Description: A protein complex that catalyzes decarboxylation of 4'-phosphopantothenoylcysteine to yield 4'-phosphopantetheine; this is the third step in the biosynthesis of Coenzyme A. The complex is homotrimeric in many eukaryotes, but is a heterotrimer in Saccharomyces.
Identifier: GO:0071513
Parent terms: is a catalytic complex; part of cytoplasm
Aspect: cellular component
Evidence codes: IBA biological aspect of ancestor

Genes annotated directly (1):
- Ppcdc (Phosphopantothenoylcysteine decarboxylase): part of, IBA
